invasive lobular carcinoma
Homo sapiens, Alliance of Genome Resources disease annotations

A breast lobular carcinoma that is characterized by infiltration into the tissue of the breast outside of the lobule where it originated.

Identifier: DOID:3457
Synonyms: infiltrating lobular carcinoma; invasive lobular breast carcinoma
Parent terms: is a breast lobular carcinoma
Evidence codes: IAGP association of genotype and phenotype; IDA direct assay; IEP expression pattern

Associated genes (9):
- CCND2 (cyclin D2): implicated, IDA PMID:14601057
- CCND1 (cyclin D1): implicated, IAGP PMID:12448002 | marker, IEP PMID:12203362
- ERBB2 (erb-b2 receptor tyrosine kinase 2): marker, IEP PMID:16761510
- CDH1 (cadherin 1): implicated, IAGP PMID:17660459 | marker, IEP PMID:18213475
- CD44 (CD44 molecule (IN blood group)): implicated, IDA PMID:11245336
- FASLG (Fas ligand): marker, IEP PMID:10640988
- STAT5A (signal transducer and activator of transcription 5A): marker, IEP PMID:15609129
- CTNNA1 (catenin alpha 1): marker, IEP PMID:12047765
- CTNNB1 (catenin beta 1): marker, IEP PMID:17721269
